Organism: Homo sapiens
Source: Harmonizome dataset HPO Gene-Disease Associations
Set type: phenotype
Association: gene-phenotype associations by mapping disease genes to disease phenotypes
Measurement: association by data aggregation

Genes (12):
- ARSB (arylsulfatase B)
- B3GALT6 (beta-1,3-galactosyltransferase 6)
- CREBBP (CREB binding lysine acetyltransferase)
- DDR2 (discoidin domain receptor tyrosine kinase 2)
- GLB1 (galactosidase beta 1)
- GNPTAB (N-acetylglucosamine-1-phosphate transferase subunits alpha and beta)
- GNPTG (N-acetylglucosamine-1-phosphate transferase subunit gamma)
- GPC3 (glypican 3)
- IDUA (alpha-L-iduronidase)
- IHH (Indian hedgehog signaling molecule)
- MMP13 (matrix metallopeptidase 13)
- RAB23 (RAB23, member RAS oncogene family)

Set: flared iliac wings
Widening of the ilium ala, that is of the wing of the ilium, combined with external rotation, leading to a flared appearance of the iliac wing. (Human Phenotype Ontology, HP_0002869)
Link: http://compbio.charite.de/hpoweb/showterm?id=HP:0002869
